HP_PAIN_INSENSITIVITY
Homo sapiens, MSigDB 2026.2.Hs, Human Phenotype Ontology

Pain insensitivity. Inability to perceive painful stimuli. [https://orcid.org/0000-0002-0736-9199]

Exact source: HP:0007021

Members (36):
- SCN11A (sodium voltage-gated channel alpha subunit 11)
- HDAC4 (histone deacetylase 4)
- PRDM12 (PR/SET domain 12)
- RFX7 (regulatory factor X7)
- DEAF1 (DEAF1 transcription factor)
- NTRK1 (neurotrophic receptor tyrosine kinase 1)
- TRPM3 (transient receptor potential cation channel subfamily M member 3)
- DST (dystonin)
- CLTCL1 (clathrin heavy chain like 1)
- SPTLC1 (serine palmitoyltransferase long chain base subunit 1)
- KDM5C (lysine demethylase 5C)
- SNUPN (snurportin 1)
- EBF3 (EBF transcription factor 3)
- DNM1L (dynamin 1L)
- RAI1 (retinoic acid induced 1)
- NGLY1 (N-glycanase 1)
- TRIO (trio Rho guanine nucleotide exchange factor)
- SPTLC2 (serine palmitoyltransferase long chain base subunit 2)
- DDHD1 (DDHD domain containing 1)
- TCP1 (t-complex 1)
- GRIA3 (glutamate ionotropic receptor AMPA type subunit 3)
- NGF (nerve growth factor)
- TMEM218 (transmembrane protein 218)
- ATXN7L3 (ataxin 7 like 3)
- ATL3 (atlastin GTPase 3)
- ZFHX2 (zinc finger homeobox 2)
- IARS2 (isoleucyl-tRNA synthetase 2, mitochondrial)
- CACNA2D1 (calcium voltage-gated channel auxiliary subunit alpha2delta 1)
- UNC13A (unc-13 homolog A)
- TDP1 (tyrosyl-DNA phosphodiesterase 1)
- FLVCR1 (FLVCR choline and heme transporter 1)
- MECP2 (methyl-CpG binding protein 2)
- MPV17 (mitochondrial inner membrane protein MPV17)
- ATL1 (atlastin GTPase 1)
- SCN9A (sodium voltage-gated channel alpha subunit 9)
- LRRC7 (leucine rich repeat containing 7)
